Pancytopenia
Homo sapiens, DisGeNET, all sources

UMLS: C0030312
Class: Disease or Syndrome

Score 0.3 or more (26):
- SLC46A1 (solute carrier family 46 member 1)
- FANCD2 (FA complementation group D2)
- FANCA (FA complementation group A)
- DNAJC21 (DnaJ heat shock protein family (Hsp40) member C21)
- FANCC (FA complementation group C)
- DHFR (dihydrofolate reductase)
- FANCE (FA complementation group E)
- TCN2 (transcobalamin 2)
- SLX4 (SLX4 structure-specific endonuclease subunit)
- CSF3 (colony stimulating factor 3)
- MECOM (MDS1 and EVI1 complex locus)
- FANCG (FA complementation group G)
- BRCA2 (BRCA2 DNA repair associated)
- EPO (erythropoietin)
- FANCM (FA complementation group M)
- PALB2 (partner and localizer of BRCA2)
- MYSM1 (Myb like, SWIRM and MPN domains 1)
- FANCB (FA complementation group B)
- FANCF (FA complementation group F)
- RAD51C (RAD51 paralog C)
- RPL27A (ribosomal protein L27a)
- MOCOS (molybdenum cofactor sulfurase)
- FANCL (FA complementation group L)
- FANCI (FA complementation group I)
- BRIP1 (BRCA1 interacting DNA helicase 1)
- EXOC3L2 (exocyst complex component 3 like 2)

Score 0.1 to 0.3 (74):
DKC1, IFNG, MPL, TERT, TP53, GATA2, TERC, RUNX1, LIG4, NPM1, SBDS, SAMD9L, HLA-DRB1, PRF1, PRKAR1A, STAT3, SF3B1, XIAP, ATR, CALR, SCARB2, CPT2, GBA1, SP110, ITK,
IVD, JAK2, KRAS, SH2D1A, CIITA, MTHFD1, NRAS, NUMA1, PCCA, PCCB, PML, RAB27A, RARA, RFX5, RFXAP, SRP54, STAT5B, TALDO1, TTR, TNFRSF4, XRCC4, ZBTB16, TNFSF11, RFXANK, PSTPIP1,
FARSB, TCIRG1, RNASEH2A, COQ2, OSTM1, UBE2T, FOXP3, MRPS7, TET2, BCOR, WRAP53, NHP2, LMBRD1, COG6, NLRC4, NABP1, EFL1, TBL1XR1, STN1, FIP1L1, ITCH, MMAA, MMAB, IRF2BP2

Score below 0.1, mostly text-mined (153):
RPS19, TNF, TPMT, TINF2, ALDH2, RTEL1, BRCA1, CD34, CRP, GPI, THPO, ERCC6L2, ABL1, ATM, BCR, CSF2, FLT3LG, FUT1, RAD51, RPS14, RECQL4, SAMD9, MIR21, ADA, ADH5,
ANPEP, ARR3, BTK, BUB1, CASR, RUNX3, CD1D, TNFRSF8, CD40, CD40LG, CD48, CD59, TPP1, CSNK1A1, CUX1, CXADR, DUT, E4F1, ELANE, ERG, ETV6, F2, FGF2, FHIT, FLT1,
FRA7G, FUS, G6PD, GEM, GLB1, GPT, GSTM1, HLA-DQA1, HOXA11, HP, IDS, IL2, IL3RA, IL6, IL11, IL15, IL18, ITGA2B, KIR3DL1, LIPA, SMAD2, MGMT, KMT2A, MPO, MSN,
MTX1, MMUT, MYH9, ROR1, PARN, SLC26A4, PGM3, POU2F1, PRB1, PTEN, PTGDS, PTPRC, RIEG2, S100A1, S100B, SAA1, SAA2, ATXN1, SCT, SLC22A1, SPG7, SRI, STAT4, STK11, MAP3K7,
TBXAS1, TERF1, TFRC, TGFB1, TRAF6, TSN, U2AF1, UQCRFS1, VCAM1, WRN, WT1, XRCC2, CLLS2, TCL1A, DGKZ, RIPK1, TNFRSF14, ATG5, CARTPT, DOCK4, HDAC9, NR1I3, TRIM13, IKZF1, MAD2L2,
VPS45, RASA3, KLRK1, SIRT1, SLC17A5, DCPS, TBX21, SLURP1, RHOJ, ACD, NABP2, DERL1, CDC73, NHEJ1, CTC1, SPSB1, MPIG6B, DOT1L, HAVCR2, G6PC3, RBM45, ASXL1, FAAP20, MIR34A, MIR425,
CXADRP1, MIR574, KLRC4-KLRK1
